Organism: Homo sapiens
Source: miEAA, miRTarBase mature

microRNAs (11):
- hsa-miR-27b-5p
- hsa-miR-489-3p
- hsa-miR-5003-3p
- hsa-miR-514a-3p
- hsa-miR-514b-3p
- hsa-miR-515-5p
- hsa-miR-519d-5p
- hsa-miR-519e-5p
- hsa-miR-556-5p
- hsa-miR-5695
- hsa-miR-6818-3p

microRNA set: PTGER3
